Disease: pituitary adenoma 3
Species: Homo sapiens
Database: Rat Genome Database disease ontology annotations
Description: A pituitary adenoma characterized by development of predominantly GH-secreting pituitary adenomas but also in some patients ACTH-secreting adenomas that has material basis in somatic mutation in the GNAS gene on chromosome 20q13.32.
Identifier: DOID:0112010
Synonyms: PITA3; pituitary adenoma 3, multiple types
Parent terms: is a pituitary adenoma
Evidence codes: IAGP association of genotype and phenotype

Genes annotated directly (1):
- GNAS (GNAS complex locus): IAGP from ClinVar; IAGP from OMIM; IAGP from ClinVar PMID:10980525; 4 more
